Organism: Homo sapiens
Source: Probes & Drugs

Targets (14):
- ROS1 (ROS proto-oncogene 1, receptor tyrosine kinase): biochemical pActivity 6.92
- ZAP70 (zeta chain of T cell receptor associated protein kinase 70): biochemical pActivity 6.9; cellular pActivity 5.6
- JAK2 (Janus kinase 2): biochemical pActivity 7.28
- AXL (AXL receptor tyrosine kinase): biochemical pActivity 7.15
- KCNH2 (potassium voltage-gated channel subfamily H member 2): biochemical pActivity 4.92; cellular pActivity 4.59
- PAK5 (p21 (RAC1) activated kinase 5): biochemical pActivity 7.92
- BUB1 (BUB1 mitotic checkpoint serine/threonine kinase): biochemical pActivity 6.62
- SLK (STE20 like kinase): biochemical pActivity 6.42
- SYK (spleen associated tyrosine kinase): biochemical pActivity 7.46; cellular pActivity 7.42
- PAK4 (p21 (RAC1) activated kinase 4): biochemical pActivity 7.77
- PAK6 (p21 (RAC1) activated kinase 6): biochemical pActivity 6.96
- IRAK1 (interleukin 1 receptor associated kinase 1): biochemical pActivity 7.17
- MAP3K2 (mitogen-activated protein kinase kinase kinase 2): biochemical pActivity 6.85
- MERTK (MER proto-oncogene, tyrosine kinase): biochemical pActivity 6.82

Compound: Syk-IN-1
